Organism: Homo sapiens
Source: ChEA3 tissue library, osteoblast
Content: genes co-expressed with the factor in samples of this tissue

Co-expressed genes (300):
FLT1, FMN2, APBA1, AL021546.6, PTGER1, DUSP7, MYD88, KIF17, RP11-435F17.3, RASA4B, SLC25A25, TNFSF12-TNFSF13, SPRY4, REXO1, ITGB1BP2, MRPS36P1, RP11-1166P10.1, RPSAP73, FMC1-LUC7L2, JPH2, LGMNP1, RPL17P41, PLCB3, RPL15P20, SLC25A5P1,
LA16C-3G11.7, ACTBP9, EIF2S2P4, RP11-302M6.4, SH2D5, TMEM252, TRPC6, GATA2, KRT8P18, TRHDE, NOP56P1, PTGES3L-AARSD1, RP11-134F2.7, SNRPGP2, DLL4, CPXCR1, HMGB1P42, AKT1, RP11-169K16.8, MTCO1P2, HBD, RP11-815N9.2, TRAT1, MT1B, HBZP1,
EEF1A1P1, CTD-2410N18.5, ADGRL3, RPSAP1, RP11-333A23.2, AC037459.4, PPP1R2C, REN, SLC35F3, SST, INPP5A, BTN2A1, ADRA1D, ANKRD19P, YBX1P6, RP11-805F19.4, ACTN4, GNA11, HTR1B, KRT19P1, SLC25A22, IL17RE, RPL26P3, TLNRD1, RASA4DP,
SNRPEP2, RPL12P26, PSG10P, CEMIP2, GAL, RPL39P5, SINHCAFP3, LRRC38, PSG8, CTPS1, SPHKAP, PSPC1P2, RP11-831H9.11, LRRN4, C3orf70, PLPPR4, GRIN2D, PSG5, RSPO4, MYH11, CCDC107, AC009065.1, STX11, EIF4A1P4, FRMD3,
EEF1A1P36, RP11-46D6.4, EPPK1, EHD1, DMRT2, GLRXP3, RP11-424C20.2, AVP, CASP3P1, MIMS3P, HNRNPA1P2, HNRNPCL4, NDUFB11P1, RP1-232L24.2, RPS26P56, TRBV11-3, ABHD17AP9, CBX1P4, CTD-2533G20.1, LCE2B, LINC00265-3P, OR10G5P, PRR13P4, RP11-170N16.1, RP11-434D2.11,
RP11-583F24.6, RP11-598O12.1, RP5-984P4.1, RPL12P48, RPL21P47, RPL30P10, RPL35AP15, SAPCD2P2, TMEM161BP1, ZNF92P2, RPSAP63, SNCG, GK, PMS2P4, EIF4EP3, DCAF7, RP11-632K21.3, MARCHF4, IVL, C2orf69P2, CHCHD3P2, HSPD1P15, KB-1090H4.2, ZDHHC18, TUSC1,
PHF5AP1, SSTR1, LLFOS-48D6.2, RFLNB, NOG, RP11-553P9.1, TERT, CBLN2, PKMP2, ISL1, AFAP1L1, TBX2, ATP5F1EP2, RPS16P8, C11orf91, RP11-461G12.2, TRNP1, PTGER3, MT1M, RP1-203P18.1, KIRREL3, DYNLL1P6, RP11-262M14.2, ACTBP2, CYCSP39,
CIDEB, RP11-159J3.1, RP11-451F20.1, STBD1, LYL1, GOT2P2, GRIK2, NID2, CNN2P1, SLX1B, ZYX, KCNMB1, FAM86JP, RP11-369K16.1, MAPKAPK2, LCE2A, HIC1, MYO1C, AC002069.5, GPR183, RP11-325O24.5, TMA16P1, KYNUP1, STK24P1, RP3-337H4.6,
VAT1L, MT1X, WTAPP1, DOCK2, TMEM185AP1, CGA, NOP56P3, MMP1, LYPD3, UCN2, RP11-553N16.1, OR1A2, RGMB, POTEJ, HNRNPA1P26, RPL19P20, PANK4, KRT18P21, IMPDH1, RCC2P5, MEMO1P3, RP11-18B16.1, HMGA1P1, AC018738.2, PPM1J,
SERTAD3, FAM86GP, CTD-2574D22.6, MBLAC1, CASZ1, CSNK1E, RP11-397G5.2, ACTG1P23, HNRNPA1P69, LYN, RAB3B, CH17-12M21.1, DDN, RPSAP53, RAD51L3-RFFL, SYDE1, TNMD, S1PR5, RP11-561B11.1, ALG1L13P, HERC3, RPL5P8, TUBBP1, GOT2P3, TEAD3,
RP11-64K7.1, TRBV12-3, RPS3AP39, RP11-345J13.1, RPSAP49, PCDH8, GAPDHP58, GNB2, NOM1, FAM167A, RP11-466J24.1, TMEM121, RP11-748H22.1, RP11-64K12.1, SEPTIN8, RPL23AP97, PSG11, MYO7B, RP11-111F5.2, ATG4D, RPS15P5, BRD9, NRBF2P1, RASA3, GRK2,
CASP7, GJA3, GPR176, NRBF2P3, SUN2, RP4-595K12.1, HSPA9P1, RPS26P43, DYNLL1P3, ALDOAP2, CHRM3, PROB1, PFN1, MT1H, RP11-95M15.2, LASP1, CTA-351J1.1, RP11-290L1.6, RP11-114H7.1, OXCT2, HSP90AA6P, ESRRA, CST5, ACAN, HELZ2

Transcription factor: FOXL1 (forkhead box L1)
